Organism: Homo sapiens
Source: Human Phenotype Ontology gene annotations

Genes with this phenotype in their diseases (5):
- COL2A1 (collagen type II alpha 1 chain): Spondylometaphyseal dysplasia, 'corner fracture' type (ORPHA:93315, occasional)
- FN1 (fibronectin 1): Spondylometaphyseal dysplasia, 'corner fracture' type (ORPHA:93315, occasional)
- RMRP (RNA component of mitochondrial RNA processing endoribonuclease): Cartilage-hair hypoplasia (ORPHA:175, very frequent)
- RNU4ATAC (RNA, U4atac small nuclear): Roifman syndrome (ORPHA:353298, frequent); Roifman syndrome (OMIM:616651)
- TRIP11 (thyroid hormone receptor interactor 11): Odontochondrodysplasia 1 (OMIM:184260)

Phenotype: Biconvex vertebral bodies
Presence of abnormal convexity of the upper and lower end plates of the vertebrae, i.e., an exaggerated bulging out of the upper and lower vertebral end plates.
Identifier: HP:0004625
Parent terms: is a Abnormal vertebral body morphology
